Organism: Homo sapiens
Source: MSigDB 2026.2.Hs, GO biological process

Members (5):
- CD55 (CD55 molecule (Cromer blood group))
- CD81 (CD81 molecule)
- LGALS9 (galectin 9)
- TGFBR2 (transforming growth factor beta receptor 2)
- XCL1 (X-C motif chemokine ligand 1)

Set: GOBP_POSITIVE_REGULATION_OF_CD4_POSITIVE_ALPHA_BETA_T_CELL_PROLIFERATION
positive regulation of CD4-positive, alpha-beta T cell proliferation
Exact source: GO:2000563
